microRNA set: cell differentiation involved in salivary gland development (GO:0060689)
Species: Mus musculus
Database: miEAA, GO Annotations indirect mature

microRNAs (13):
- mmu-miR-136-5p
- mmu-miR-1948-3p
- mmu-miR-205-5p
- mmu-miR-223-3p
- mmu-miR-30e-5p
- mmu-miR-324-3p
- mmu-miR-344d-3p
- mmu-miR-344e-3p
- mmu-miR-410-3p
- mmu-miR-452-3p
- mmu-miR-5101
- mmu-miR-590-3p
- mmu-miR-712-5p
